Factor: FOXP1 (forkhead box P1)
Organism: Homo sapiens
Source: ChIP-Atlas target genes
Method: ChIP-seq peaks within 1 kb of the transcription start site, averaged over public experiments; at most 1,000 genes are listed

Genes ranked by mean peak score (1000):
NPAS4, MTRNR2L2, TAB1, MTRNR2L8, TRIB1, FOXP1, BROX, AIDA, SLC39A7, RXRB, GPANK1, CSNK2B, ING3, XKR7, CBLL1, DHX8, WDR48, SCN11A, LRRC2, HEXIM1, PAXBP1, DHX40, IQSEC3, PHLPP1, SAXO2,
EFL1, TANK, DHTKD1, PLEKHM3, HBP1, MARCHF8, HAL, SF3B5, KIZ, GLTPD2, FAM8A1, ECT2, TSFM, CRBN, TBL1X, PSMB1, NUF2, DUSP11, ATG2A, TTI2, RMND5A, ABCF1, TBP, YIPF4, NFIA,
TBC1D15, HTR5A, SLC44A1, SSBP1, VTA1, NMBR, HIBADH, UBL7, H4C8, WDR74, HPCAL1, SPOP, RBBP5, CHMP2B, STK35, DAAM1, RNF103-CHMP3, TMX4, MDM2, PA2G4, SPAST, CTDSPL2, CITED2, ATP1B3, AHCY,
MIS18BP1, PRDM1, TACO1, PIH1D1, SLC45A4, LRP10, SF3A3, ISG20, YTHDC1, RPL31, B3GALNT2, VNN3P, FUZ, DDX18, TXNIP, CEP295, TBC1D17, AKT1S1, SEPSECS, CPVL, RPL27, TMEM167B, FAM227B, DTWD1, MCM7,
AP4M1, CREBL2, ALG10, EIF2D, RAPGEF2, MTF2, WBP2, TIMM9, KIAA0586, TNFAIP1, IFT20, INTS12, GSTCD, SUPT16H, CDC50A, NOP14, GRK4, SCNM1, LYSMD1, KDM3A, RBM22, EXOSC5, BCKDHA, PEX3, ADAT2,
CD55, SEPTIN9, RHBDD1, CANT1, SPATA2, ELK3, MED23, OPA1, FRA10AC1, CCDC88A, OSR2, APOB, ZNF250, UBE3C, SNRPE, UBE2B, ILF2, CDKL3, TESK2, DCLRE1B, AP4B1, MSL2, TRIP4, CNPPD1, TMEM140,
ATL3, PSIP1, EXO1, RETREG2, TRIM44, WDR36, RFFL, IFT38, INO80C, GTF2H2, LCORL, PWWP2A, CELSR3, STX16, LOC388282, KANSL3, STX18, MTMR14, NADK2, GTF2H2C_2, LARP1, SELENOH, STAT6, PIKFYVE, IL15RA,
WASF2, GTF2H2C, CALM2, H4C12, RNF43, FOXJ3, CCDC107, VIRMA, TRAPPC8, DNPEP, ZMPSTE24, PAFAH2, ALG10B, ARIH1, KIFAP3, GTF3C3, SRI, SLC24A1, INTS14, STAT3, ARSB, SEC14L1, RRP15, TBC1D19, APOL2,
NME1-NME2, NME1, UBB, RICTOR, CRKL, RIPOR2, BRPF1, ZER1, CCDC28A, DSTYK, USP30, SRFBP1, STAT1, ARHGAP45, MRPL17, SUPT7L, SLC4A1AP, SLC25A51, PIGF, CRIPT, RNF10, LAMP1, RPL22, DCAF10, BNIP3L,
HMGN4, PARP2, XPO7, TMEM123, ZNF740, CSAD, TNRC6B, FAM13A, UAP1, MRPS31, TBPL1, MRPL40, HIRA, AHCYL2, FGA, PHF11, HMGB1, H4C3, GPR19, TOP3B, NFE2L2, GET4, PPP1R11, TMEM242, ZNF524,
FIZ1, GTPBP8, TMEM222, MAP1LC3B2, CLP1, LRRC37A3, EPC2, SLC25A32, DCAF13, RAB37, MAML3, CRLS1, ZNRF1, DDX23, INTS4, ZNG1E, MGAT1, ZFP36L1, ELOVL6, SCAF11, ATG9A, ANKZF1, NDUFS7, DUSP10, NBN,
MRPS23, TCF4, TEFM, ATP5MC2, ADRM1, ZNF286A, CCDC117, IRAG2, SNX16, RPL21, GBA1, UPF2, TYROBP, ITGB3BP, EFCAB7, COG3, POLDIP3, CCAR2, SNRPC, RAPH1, PICALM, INTS5, POLK, CERT1, E2F6,
MPLKIP, TPTE2, HNRNPF, AP3S2, TATDN3, NSL1, TAGLN2, H4C15, H4C14, RPS6KA5, DGLUCY, PHF8, PPP1CB, RABGAP1L, CCDC59, RASSF2, CCNL1, ACTR3, EAPP, NRL, NBR1, PCGF5, TPP2, UBE2Q1, SSBP2,
ORC4, MBD5, TIGD2, UCHL5, RO60, FRG1, MOB4, ARHGEF5, USPL1, CLTC, TTC21B, TPR, ODR4, ELF1, JAK1, ZSCAN30, RRM2B, SUGCT, PCNA, DMAP1, SNX10, GPR137, UTP3, SSU72, RPL37,
CTNNB1, ERCC6L2, POLR3E, RASSF5, TPRG1L, TRAM1, PPP6R1, CYB5R4, CRYBB2, FANCI, H4C11, OTUD1, SPTBN1, DRAP1, UBE2D3, PRMT5, NOTCH2NLC, SECISBP2L, SF3B6, KAT6A, FAM228B, EIF2B3, CLNS1A, RAD52, SIRT4,
SORT1, REPS1, FRAT1, SMARCD2, OGT, L1CAM, HEMK2, SLC33A1, RASGEF1B, FNTA, SCAMP1, PSMA1, DPY19L4, CNOT2, MTMR4, PSPH, CCT6A, METTL9, MRPL1, ACYP2, NIP7, MKRN1, COG8, SIRT1, RMND1,
TNRC6A, MAST4, MFF, MBTPS2, MRPL45, MPZL3, ZNG1C, GSTA4, RLIM, PSMD3, EIF3F, ZNF585A, RPS14, SEC22B, LSG1, BCAS3, NRTN, RGPD1, RPS20, MAZ, SS18, TRNAU1AP, OMA1, DAB1, NIBAN3,
MRPS18C, HELQ, EIF3D, STK11, CYBA, CTDSP2, CAMTA1, ANKRD28, TCP1, MRPL18, ASNSD1, ASDURF, ZNG1F, DUSP6, ATF6, ATAD2, WASHC2C, ZFYVE26, IRS1, RBL2, CPLX2, MRPL44, DCAF11, PRKRIP1, DIAPH1,
MRPL24, SRPK2, C11orf68, CCNI, POU2F1, TOR1A, BIRC2, CCNDBP1, PIK3R3, EPRS1, ZNF212, RPS7, CCDC91, EMSY, LRP6, UQCC6, TRMT61B, KLHDC2, KLHL12, ATXN2L, DNAJC19, POLR3B, DNAJC11, BTG1, SMIM14,
KDM1A, PHIP, ARID5B, TNIP1, NKAP, RTTN, SPAG16, CFAP20, PGRMC2, MAGOH, HPCA, SACM1L, MAN2C1, IPO4, TADA1, CHIC2, CRADD, DCP1A, IFRD1, ATR, METTL21A, LNPEP, HNRNPA1L2, RGPD2, EML2,
MEA1, KLHDC3, SLC39A3, DBNDD1, USP42, NFATC4, NDUFAF5, ESF1, IFNLR1, ZNF3, RPS19, RHOH, LARS2, DCPH1, TIPARP, GALK2, NUP54, TMEM186, PMM2, EPB41L4B, TK1, RALBP1, AQR, ZNF398, PUM1,
SELENOP, TSLIG3B, RBSN, SAR1B, RGL1, ARPC5, OXR1, AAR2, TDP2, PRAME, ACOT13, CHMP5, BAG1, SLC25A45, SEC13, ATE1, MAPK8, SLC30A6, TMEM41A, RPS27L, DYNLT2, ERMARD, BDH1, KLHL20, SPINK1,
VPS26C, SNRPB, DRG2, CSTPP1, ZNF280D, ZNF721, RPN2, RPL11, PIGG, ZBTB20, ZCCHC7, NPL, TBCEL-TECTA, TBCEL, SQSTM1, SLC35H1, ATF7IP, CLASP2, MAP3K13, TIGD1, EIF4E2, STAT2, ASB8, CWF19L2, SCAND1,
CCPG1, PIERCE2, CASC3, POLR2J3, NCF1, MTERF1, PSMD9, HPD, ZZZ3, FBXW2, RIF1, ETFDH, DNAJB12, C4orf46, GGA1, NUP153, UTP25, HINT3, DRC8, PDE8A, YOD1, TSEN34, MBOAT7, COX16, RIMOC1,
QRICH1, EIF2S3, OSBPL2, SURF6, COMMD2, LIN54, MRPS14, FBXO38, MITD1, EIF1AD, BANF1, PMS2, AIMP2, TOX4, RAB2B, PMVK, PIGBOS1, PIGB, U2SURP, STEAP2, CCNC, IFT56, ERLEC1, ASB3, GORASP2,
DNAJC6, TUT1, CATSPERG, ABHD16A, KCNMB3, ASPA, FGD4, MAPK14, EXD2, ZNG1B, SNRPB2, PPP1CC, GOLGA1, WDR86, PRPF18, PHF3, MAT2B, HBQ1, SPDYE14, SPDYE10, NDUFC1, NAA15, NCOA5, ADPGK, SLC30A5,
AKAP9, MARCHF7, ATG14, USP15, POLG, RBM45, ZNF292, SLC39A13, ZCCHC4, EVI5, C16orf54, TUT4, TPH2, RPS29, RAD23B, POMZP3, PHYH, AASDH, THAP5, SOD2, DNAJB9, BANK1, ZNF148, R3HDM2, TLE3,
PYROXD1, NR2F1, DR1, RPS26, IRF2BPL, SETBP1, POU2AF1, DTD2, SOS1, ARHGAP24, CEP120, TAF10, MRPL16, RNF213, RALGAPB, MTRNR2L9, CD19, PTPN4, C17orf75, TSG101, SLX9, COPS8, STARD10, RRP9, PARP3,
ASF1B, HERPUD1, LY9, DIPK2A, SUGT1, STX7, GLRA1, HIBCH, POLR3K, PPOX, MRPL21, IGHMBP2, PSMB6, KPNB1, DNMT3A, CMSS1, PTBP3, DDX1, BMS1, TLN1, SNRPD3, GUCD1, CPSF4, EED, PLS1,
MRPL39, PLSCR1, HERPUD2, BNIP1, INTS9, HMBOX1, LRRC8B, CCNA2, ABCA3, GFI1B, PCNP, PISD, ALDH9A1, PABPC1, CDC73, HDAC2, BAIAP2L2, COPS2, C19orf53, WTAP, TTC21A, GORASP1, ADARB1, PARL, DDX46,
TCAF2, GLT8D1, RCL1, GRPEL2, TBC1D14, RPS3A, ATG5, TMEM170A, RWDD1, SPTLC1, R3HCC1, NFE2L1, USE1, PPP4R3B, ZNF585B, MTMR9, NUP214, IST1, LRIG1, FAM133B, PUS10, XRN2, MTIF2, TSC1, TBC1D23,
AMMECR1L, EEF2K, POLI, PFKM, SLC35F5, RARS1, SLC12A6, PPARGC1A, SERPINI1, PDCD10, TTC14, RAPGEF6, PRKCE, HUS1, ISY1-RAB43, ISY1, NSUN4, NEIL1, TOR1AIP1, MYADM, LUC7L2, ABCB10, TRMT2A, RANBP1, YARS1,
S100PBP, ZBTB40, TMED2, VPS29, SPATC1L, RAD9B, RAB4B, DYNC1I2, SLC25A36, RBM28, RSL24D1, PSMF1, ZCWPW2, AZI2, HINT2, SRRM3, TOMM5, BMF, FCHO2, SDHAF3, TMA16, KDM5A, CCDC77, SIDT2, CGGBP1,
NUDT3, COQ8A, SLC1A5, MEMO1, GTF2B, C2, NUTM1, NOP10, ZNF76, NDUFS3, KBTBD4, COPS7B, UBFD1, SH2B1, EARS2, ZMYM3, MGAT4B, H2BC8, H2AC8, GLRX5, TAF15, FMNL3, CDIPT, API5, ABLIM1,
APOA2, ZNF668, ZNF646, ANAPC5, WWOX, RMDN2, ANKRD40, NKIRAS1, COMMD1, ABT1, JMJD1C, ANP32E, PDE4B, STIL, USP32, DBI, SLC35B4, DHRS13, C3orf38, LONP2, ABCC11, VPS4B, STAP1, TMBIM6, PEX13,
DAGLB, NOTCH2NLB, EP300, ASNS, MST1, PPME1, DIABLO, CCDC86, C2CD3, CHMP1B, LYSMD3, AKAP1, TSSC4, ZBTB37, SREK1IP1, LAMTOR5, CWC27, ARID1A, TTC4, NOB1, VPS72, IRF9, WDR11, DEF6, BRIX1,
PPIL3, NIF3L1, LGALS8, EPHA10, SRP54, TBC1D13, CNNM3, SNRNP35, EFNA1, TRIM38, CHGB, FABP1, LRRC59, DEPTOR, RSF1, AAMDC, WDR41, TMEM59, TCF12, SEC31A, TRIAP1, TACC1, GOLGA5, RAB5A, MSH2,
EFHB, TSN, EIF4H, GNAI2, CCDC146, DNAJC24, DCDC1, POMP, GRB7, PI4K2A, BTF3L4, PDCD6, SINHCAF, PPIP5K2, MNAT1, GIN1, AMBRA1, TTC3, ELF2, SRP19, HSP90AB1, GSPT1, ERLIN2, DYNLRB2, CSDE1,
COPS7A, PDIA4, TIA1, CDC14B, BDP1, STOML1, CHMP7, KRTAP9-6, KIFC1, TSEN15, HEBP2, CREB3, TAMM41, MAPK1IP1L, TIPRL, YPEL5, EIF4A3, TNPO3, CYREN, ANKRD36, VCPKMT, NFAT5, ATG101, HNRNPD, WDTC1,
TMEM50B, CDK11A, DLC1, ARL2, CDC25C, ZC3H6, ALAD, WDHD1, SOCS4, GFM1, CHD1, FAM53C, MORC3, ZNF425, PUM3, H2BC5, CEP85L, TVP23B, NSA2, GFM2, TMBIM1, USP8, HSP90AA1, NEMP1, DNAJC25-GNG10
